# L-alanine import across plasma membrane

Organism: Drosophila melanogaster
Source: Gene Ontology annotations
Aspect: biological process
Evidence codes: IBA biological aspect of ancestor

The directed import of L-alanine from the extracellular region across the plasma membrane and into the cytosol.

Genes annotated directly (1):
- CD98hc (CD98 heavy chain): involved in, IBA

Identifier: GO:1904273
Parent terms: is a amino acid import across plasma membrane; is a L-alanine transmembrane transport
